# chromatin

Organism: Xenopus laevis
Source: Gene Ontology annotations
Aspect: cellular component
Evidence codes: IDA direct assay; IEA electronic annotation; ISS sequence or structural similarity

The ordered and organized complex of DNA, protein, and sometimes RNA, that forms the chromosome.

Genes annotated directly (16):
- mcm2.L (minichromosome maintenance complex component 2 L homeolog): located in, IDA PMID:16369567; IDA PMID:9214647
- mcm3.L (minichromosome maintenance complex component 3 L homeolog): located in, IDA PMID:16369567; IDA PMID:7760937; IDA PMID:9214647
- vcp.S (valosin containing protein S homeolog): located in, IDA PMID:10682845
- mcm5.L (minichromosome maintenance complex component 5 L homeolog): located in, IDA PMID:16369567; IDA PMID:9214647
- dnmt1.L (DNA methyltransferase 1 L homeolog): is active in, IDA PMID:26774338
- aurkb.L (aurora kinase B L homeolog): located in, IDA PMID:12464631
- mcm6.2.L (minichromosome maintenance complex component 6 gene 2 L homeolog): located in, IDA PMID:16369567; IDA PMID:9214646; IDA PMID:9214647
- mcm7.L (minichromosome maintenance complex component 7 L homeolog): located in, IDA PMID:9214647; IEA
- recql4.L (RecQ helicase-like 4 L homeolog): located in, IDA PMID:15960976
- mcm7.S (minichromosome maintenance complex component 7 S homeolog): located in, IDA PMID:16369567; IDA PMID:9214646; IDA PMID:9214647; IEA
- topbp1.L (DNA topoisomerase II binding protein 1 L homeolog): located in, IDA PMID:16782873
- uhrf1.S (ubiquitin-like with PHD and ring finger domains 1 S homeolog): is active in, IDA PMID:24013172 | located in, ISS
- mcm4.L (minichromosome maintenance complex component 4 L homeolog): located in, IDA PMID:16369567; IDA PMID:8605878; IEA
- rpa2.L (replication protein A2 L homeolog): located in, IDA PMID:23047005
- mcm4.S (minichromosome maintenance complex component 4 S homeolog): located in, IDA PMID:9214646; IDA PMID:9214647; IEA
- mau2.S (MAU2, sister chromatid cohesion factor S homeolog): located in, ISS; IEA

Genes annotated directly: is active in, ISS (8):
- ctps1.L (CTP synthase 1 L homeolog)
- ctps1.S (CTP synthase 1 S homeolog)
- fignl1.L (fidgetin-like 1 L homeolog)
- ints6.L (integrator complex subunit 6 L homeolog)
- ints6.S (integrator complex subunit 6 S homeolog)
- ints8.S (integrator complex subunit 8 S homeolog)
- ppp1r10.S (protein phosphatase 1 regulatory subunit 10 S homeolog)
- setdb1.L (SET domain bifurcated 1 L homeolog)

Genes annotated directly: located in, ISS (18):
aurkb.S chek1.S cops9.S banf1.L parpbp.L loxl2.L cdca5.L rpa2.S nr4a1.L banf1.S tipin.L pola1.S klhdc3.L parp1.L dscc1.L cdca5.S mcm5.S sprtn.S

Genes annotated directly: located in, IEA (37):
baz1a.L, baz1a.S, baz1b.L, baz1b.S, hmga2.L, hmga2.S, hmgn1.L, hmgn1.S, hmgn2.L, hmgn2.S, hmgn3.L, hmgn3.S, kat5.L, kdm1a.L, macroh2a1.L, macroh2a2.L, macroh2a2.S, mbd2.L, mbd2.S, mbd3.S, mecp2.S, pax6.L, pax6.S, pcgf2.L, pcgf2.S,
pole3.L, rsf1.S, sf3b1.L, sf3b1.S, sirt7.L, srcap.L, srcap.S, stag1.L, stag2.L, stag2.S, wapl.L, wapl.S

Further genes annotated to more specific terms (138):
- cbx1.L (chromobox 1 L homeolog)
- yeats2.L (YEATS domain containing 2 L homeolog)
- msl1.L (male-specific lethal 1 homolog L homeolog)
- h1-6.L (H1.6 linker histone, cluster member L homeolog)
- ruvbl2.L (RuvB like AAA ATPase 2 L homeolog)
- smarcd1.S (SWI/SNF related BAF chromatin remodeling complex subunit D1 S homeolog)
- meaf6.L (MYST/Esa1-associated factor 6 L homeolog)
- ing3.S (inhibitor of growth family member 3 S homeolog)
- sfr1.L (SWI5-dependent homologous recombination repair protein 1 L homeolog)
- ep400.L (E1A binding protein p400 L homeolog)
- sos1.L (SOS Ras/Rac guanine nucleotide exchange factor 1 L homeolog)
- ino80.L (INO80 complex ATPase subunit L homeolog)
- h1-8.L (H1.8 linker histone L homeolog)
- h3-3a.L (H3.3 histone A L homeolog)
- h2ac7.S (H2A clustered histone 7 S homeolog)
- sall1.S (spalt-like transcription factor 1 S homeolog)
- ino80b.S (INO80 complex subunit B S homeolog)
- bcl11b.L (BCL11B, BAF complex component L homeolog)
- epc2.L (enhancer of polycomb homolog 2 L homeolog)
- kat6a.S (K(lysine) acetyltransferase 6A S homeolog)
- h2ax.2.L (H2A.X variant histone, gene 2 L homeolog)
- h2ac17.L (H2A clustered histone 17 L homeolog)
- taf12.L (TATA-box binding protein associated factor 12 L homeolog)
- phf10.S (PHD finger protein 10 S homeolog)
- smarcc2.S (SWI/SNF related BAF chromatin remodeling complex subunit C2 S homeolog)
- supt7l.L (SPT7 like, STAGA complex gamma subunit)
- rbbp7.L (retinoblastoma binding protein 7 L homeolog)
- sall4.L (spalt-like transcription factor 4 L homeolog)
- atxn7l3.S (ataxin 7-like 3 S homeolog)
- cbx3.L (chromobox 3 L homeolog)
- ing3.L (inhibitor of growth family member 3 L homeolog)
- cecr2.S (CECR2, histone acetyl-lysine reader S homeolog)
- ruvbl1.S (RuvB like AAA ATPase 1 S homeolog)
- dr1.L (down-regulator of transcription 1 L homeolog)
- h2ax.L (H2A.X variant histone L homeolog)
- ino80e.L (INO80 complex subunit E L homeolog)
- cpsf6.S (cleavage and polyadenylation specific factor 6 S homeolog)
- sgf29.S (SAGA complex associated factor 29 S homeolog)
- smarca5.L (SNF2 related chromatin remodeling ATPase 5 L homeolog)
- baz2a.L (bromodomain adjacent to zinc finger domain 2A L homeolog)
- mbtd1.L (mbt domain containing 1 L homeolog)
- sall1.L (spalt-like transcription factor 1 L homeolog)
- kansl3.L (KAT8 regulatory NSL complex subunit 3 L homeolog)
- meaf6.S (MYST/Esa1-associated factor 6 S homeolog)
- h3c14.L (H3 clustered histone 14 L homeolog)
- tada2b.S (transcriptional adaptor 2B S homeolog)
- bcl11a.L (BCL11A, BAF complex component L homeolog)
- kat14.L (lysine acetyltransferase 14 L homeolog)
- ino80e.S (INO80 complex subunit E S homeolog)
- nfrkb.L (nuclear factor related to kappaB binding protein L homeolog)
- skic8.L (SKI8 subunit of superkiller complex L homeolog)
- suv39h1.L (suppressor of variegation 3-9 homolog 1 L homeolog)
- bptf.L (bromodomain PHD finger transcription factor L homeolog)
- msl2.S (MSL complex subunit 2 S homeolog)
- smarcd3.S (SWI/SNF related BAF chromatin remodeling complex subunit D3 S homeolog)
- h2aj.S (H2A.J histone S homeolog)
- cbx3.S (chromobox 3 S homeolog)
- mcrs1.L (microspherule protein 1 L homeolog)
- cbx5.L (chromobox 5 L homeolog)
- arid1b.L (AT-rich interaction domain 1B L homeolog)
- cenpc.L (centromere protein C L homeolog)
- h3-5.L (H3.5 histone L homeolog)
- mcrs1.S (microspherule protein 1 S homeolog)
- smarca2.L (SWI/SNF related BAF chromatin remodeling complex subunit ATPase 2 L homeolog)
- anp32e.L (acidic nuclear phosphoprotein 32 family member E L homeolog)
- smarcd1.L (SWI/SNF related BAF chromatin remodeling complex subunit D1 L homeolog)
- ep300.L (E1A binding protein p300 L homeolog)
- abtb3.L (ankyrin repeat and BTB domain containing 3 L homeolog)
- pelp1.L (proline, glutamate and leucine rich protein 1 L homeolog)
- tada2a.L (transcriptional adaptor 2A L homeolog)
- smarcc2.L (SWI/SNF related BAF chromatin remodeling complex subunit C2 L homeolog)
- h2ax.S (H2A.X variant histone S homeolog)
- h3c8.S (H3 clustered histone 8 S homeolog)
- cenpa.L (centromere protein A L homeolog)
- dnmt1.S (DNA methyltransferase 1 S homeolog)
- shprh.S (SNF2 histone linker PHD RING helicase, E3 ubiquitin protein ligase S homeolog)
- supt16h.S (SPT16 homolog, facilitates chromatin remodeling subunit S homeolog)
- h4c1.L (H4 clustered histone 1 L homeolog)
- incenp.L (inner centromere protein L homeolog)
- h1-0.L (H1.0 linker histone L homeolog)
- ep300.S (E1A binding protein p300 S homeolog)
- dmap1.L (DNA methyltransferase 1 associated protein 1 L homeolog)
- XB5900552.L (histone H1B L homeolog)
- h2ac1.S (H2A clustered histone 1 S homeolog)
- kansl2.L (KAT8 regulatory NSL complex subunit 2 L homeolog)
- lrwd1.L (leucine-rich repeats and WD repeat domain containing 1 L homeolog)
- dr1.S (down-regulator of transcription 1 S homeolog)
- supt20h.S (SPT20 homolog, SAGA complex component S homeolog)
- h1-8.S (H1.8 linker histone S homeolog)
- bptf.S (bromodomain PHD finger transcription factor S homeolog)
- h2ax.2.S (H2A.X variant histone, gene 2 S homeolog)
- bend3.L (BEN domain containing 3 L homeolog)
- rbmx.S (RNA binding motif protein X-linked S homeolog)
- h3-5.S
- supt20h.L (SPT20 homolog, SAGA complex component L homeolog)
- msl1.S (male-specific lethal 1 homolog S homeolog)
- h2bc11.S (H2B clustered histone 11 S homeolog)
- atxn7l3.L (ataxin 7-like 3 L homeolog)
- epc1.S (enhancer of polycomb homolog 1 S homeolog)
- supt16h.L (SPT16 homolog, facilitates chromatin remodeling subunit L homeolog)
- zzz3.S (zinc finger, ZZ-type containing 3 S homeolog)
- hells.L (helicase, lymphoid specific L homeolog)
- supt7l.S (SPT7 like, STAGA complex gamma subunit)
- epc2.S (enhancer of polycomb homolog 2 S homeolog)
- crebbp.L (CREB binding protein L homeolog)
- smarcc1.L (SWI/SNF related BAF chromatin remodeling complex subunit C1 L homeolog)
- taf6.L (TATA-box binding protein associated factor 6 L homeolog)
- cbx1.S (chromobox 1 S homeolog)
- actl6a.S (actin like 6A S homeolog)
- ctr9.S (CTR9 homolog, Paf1/RNA polymerase II complex component S homeolog)
- bcl11a.S (BCL11A, BAF complex component S homeolog)
- kansl1l.L (KAT8 regulatory NSL complex subunit 1 like L homeolog)
- eny2.L (enhancer of yellow 2 homolog L homeolog)
- arid1b.S (AT-rich interaction domain 1B S homeolog)
- taf6l.S (TATA-box binding protein associated factor 6 like S homeolog)
- kansl1.S (KAT8 regulatory NSL complex subunit 1 S homeolog)
- cbx5.S (chromobox 5 S homeolog)
- bend3.S (BEN domain containing 3 S homeolog)
- smarca5.S (SNF2 related chromatin remodeling ATPase 5 S homeolog)
- XB5731801.S (probable histone H2B 3 S homeolog)
- zzz3.L (zinc finger, ZZ-type containing 3 L homeolog)
- kansl2.S (KAT8 regulatory NSL complex subunit 2 S homeolog)
- h1-0.S (H1.0 linker histone S homeolog)
- skic3.L (SKI3 subunit of superkiller complex L homeolog)
- h2axl.S (H2AX variant histone like S homeolog)
- tada1.L (transcriptional adaptor 1 L homeolog)
- eny2.S (enhancer of yellow 2 homolog S homeolog)
- mrgbp.L (MRG/MORF4L binding protein L homeolog)
- supt3h.L (SPT3 homolog, SAGA and STAGA complex component L homeolog)
- kat7.L (lysine acetyltransferase 7 L homeolog)
- bcl11b.S (BCL11B, BAF complex component S homeolog)
- msl2.L (MSL complex subunit 2 L homeolog)
- taf12.S (TATA-box binding protein associated factor 12 S homeolog)
- h1-10.S (H1.10 linker histone S homeolog)
- dhx9.L (DEAH-box helicase 9 L homeolog)
- crebbp.S (CREB binding protein S homeolog)
- h2az1.L (H2A.Z variant histone 1 L homeolog)
- tada2b.L (transcriptional adaptor 2B L homeolog)

Identifier: GO:0000785
Parent terms: is a cellular anatomical structure; part of chromosome
Child terms with annotated genes: histone acetyltransferase complex (49); nucleosome (33); euchromatin (6); heterochromatin (21); perichromatin fibrils (2); Swi5-Sfr1 complex (1); FACT complex (2); SWI/SNF superfamily-type complex (35)
